Pad7 neuroblast
Drosophila melanogaster, Alliance of Genome Resources curated wild-type expression

Neuroblast 7 of the dorsal anterior protocerebrum.

Identifier: FBbt:00005848
Parent terms: is a dorsal anterior protocerebral neuroblast

Genes expressed here (1):
- tll (tailless): (embryonic stage 11, in situ reporter) PMID:12835380
